Relations of Homo sapiens MAGEE1 in curated interaction databases, through Pathway Commons

MAGEE1 interacts with BCAS3 (IntAct/BioGRID) [PMID 28514442, 33961781]; BCAS4 (BioGRID) [PMID 28514442, 33961781]; CORO6 (BioGRID) [PMID 33961781]; CRAMP1 (IntAct/BioGRID) [PMID 28514442, 33961781]; CWF19L2 (IntAct/BioGRID) [PMID 28514442, 33961781]; DCAF11 (BioGRID) [PMID 33961781]; DTNA (HPRD) [PMID 14623885]; DTNB (HPRD) [PMID 14623885]; EID2 (IntAct/BioGRID) [PMID 28514442, 33961781]; EID2B (IntAct/BioGRID) [PMID 26186194, 28514442, 32296183, 33961781]; FYN (BioGRID) [PMID 33961781]; GATAD2B (IntAct/BioGRID) [PMID 28514442, 33961781]; KBTBD6 (BioGRID) [PMID 33961781]; KIDINS220 (IntAct/BioGRID) [PMID 28514442, 33961781]; LIMCH1 (BioGRID) [PMID 33961781]; MCC (IntAct/BioGRID) [PMID 28514442, 32296183, 33961781]; NSMCE1 (BioGRID) [PMID 33961781]; NSMCE3 (BioGRID) [PMID 33961781]; NSMCE4A (BioGRID) [PMID 33961781]; PCYOX1 (BioGRID) [PMID 33961781]; PEBP1 (IntAct/BioGRID) [PMID 31980649]; PHAF1 (IntAct/BioGRID) [PMID 28514442, 33961781]; PINK1 (BioGRID) [PMID 31300519]; PRKN (BioGRID) [PMID 35256949]; RASA1 (IntAct/BioGRID) [PMID 31980649].
MAGEE1 interacts with SIN3A (BioGRID) [PMID 33961781]; SNTA1 (BioGRID/HPRD) [PMID 14623885]; SYNC (BioGRID) [PMID 33961781]; TRIM28 (IntAct/BioGRID) [PMID 20864041]; TUBGCP5 (BioGRID) [PMID 33961781]; USP7 (IntAct/BioGRID/HPRD) [PMID 16713569, 35044719]; YJEFN3 (BioGRID) [PMID 33961781]; YLPM1 (IntAct/BioGRID) [PMID 28514442, 33961781].